Organism: Homo sapiens
Source: CellMarker 2.0
Tissue: Blood vessel
Condition: Pancreatic Cancer

Marker genes (1):
- PECAM1 (platelet and endothelial cell adhesion molecule 1): reported as CD31; experiment (PMID 19252749)

Cell type: Endothelial cell, Blood vessel, Pancreatic Cancer
Cell Ontology: CL:0000115
Papers: X box-binding protein 1 regulates angiogenesis in human pancreatic adenocarcinomas. Translational oncology 2009 (PMID 19252749)
